microRNA set: NONMMUG015833
Species: Mus musculus
Database: miEAA, NPInter mature

microRNAs (8):
- mmu-miR-128-3p
- mmu-miR-142a-3p
- mmu-miR-144-3p
- mmu-miR-340-5p
- mmu-miR-423-3p
- mmu-miR-6539
- mmu-miR-6921-5p
- mmu-miR-802-5p
